Organism: Mus musculus
Source: Mouse Genome Informatics, Mammalian Phenotype annotations of single-gene genotypes

Genes whose perturbation gives this phenotype (1):
- Fa2h (fatty acid 2-hydroxylase): Fa2h<tm1Meck>/Fa2h<tm1Meck> PMID:21628453

Phenotype: delayed exit from anagen phase
anomaly in the growth phase of the hair cycle resulting a prolonged anagen phase
Identifier: MP:0010137
Synonyms: extended anagen phase; increased anagen phase duration; prolonged anagen phase
Parent terms: is a abnormal hair cycle anagen phase
